Organism: Homo sapiens
Source: miEAA, miRPathDB GO Biological process mature

microRNAs (9):
hsa-miR-133b, hsa-miR-29b-3p, hsa-miR-1-3p, hsa-miR-126-3p, hsa-miR-200c-3p, hsa-miR-21-5p, hsa-miR-451a, hsa-miR-196b-5p, hsa-miR-422a

microRNA set: negative regulation of ion transmembrane transport
